positive regulation of fatty acid biosynthetic process
Saccharomyces cerevisiae S288C, Gene Ontology annotations

Any process that activates or increases the frequency, rate or extent of the chemical reactions and pathways resulting in the formation of fatty acids.

Identifier: GO:0045723
Synonyms: positive regulation of fatty acid anabolism; positive regulation of fatty acid biosynthesis; positive regulation of fatty acid formation; positive regulation of fatty acid synthesis; up regulation of fatty acid biosynthetic process; up-regulation of fatty acid biosynthetic process
Parent terms: is a regulation of fatty acid biosynthetic process; is a positive regulation of fatty acid metabolic process; is a positive regulation of lipid biosynthetic process
Regulates: positively regulates fatty acid biosynthetic process
Child terms with annotated genes: positive regulation of unsaturated fatty acid biosynthetic process (2)
Aspect: biological process
Evidence codes: IMP mutant phenotype

Genes annotated directly (1):
- RSP5 (NEDD4 family E3 ubiquitin-protein ligase): involved in, IMP PMID:11007476

Further genes annotated to more specific terms (2):
SPT23, MGA2
